TAL2 (TAL bHLH transcription factor 2)
Homo sapiens, ChEA3 tissue library, lymphatic

Content: genes co-expressed with the factor in samples of this tissue

Co-expressed genes (300):
IER5, HSPA6, HSPA7, DNAJA4, HSPD1P18, RP11-216L13.21, IGHE, IL31, MTCYBP21, HSPA1A, ACTRT3, HSPA1B, CLDN23, RP11-811I15.1, FBXL14, ALOXE3, CTD-2547E10.3, IFNB1, OTUD1, IGLVVI-22-1, MTND6P21, DNAJB1, IFNA2, HSPB1, UCP1,
MAFA, C19orf84, RGS12, TRH, MTND5P1, RGS2, IGLV10-67, WASF5P, IGHV7-34-1, TCEAL5, WNT16, RP11-119H12.4, MEX3B, HES5, IGKV1D-22, TUBB2B, KCNK9, OR7E22P, CBX3P4, ARC, BCRP4, PRAMENP, TECR, KBTBD8, BEND4,
IGKV2-23, RP11-793I11.1, ANKRD20A10P, IFNNP, LRRC14B, SUMO1P1, CRYM, RP11-265D19.7, CACYBP, OR2H2, ZNF10, CHORDC1, RP11-157L3.9, RP11-404K5.1, DBIL5P, MRPL45P1, RP11-404F10.5, IGLVI-56, HSPD1, IGLV11-55, LRRC3, DKKL1, WNT3, CFAP184, RP11-455B2.9,
RP11-152F13.10, RHOB, RNF10P1, NSG1, DHTKD1, MSGN1, RP11-78F17.3, RP11-325P15.2, PDSS1P2, IGKV2D-23, GABRQ, CGAS, LOC401913, SEPTIN14P4, GAB4, RP11-843B15.1, MT3, ZNF595, RP11-147K6.1, RPL7P50, BAG3, PPP1R15A, CYCSP11, RP11-402P6.2, ZFAND2A,
FGF4, DNM1P50, EEF1DP8, FAM81A, SYCP2L, PRAME, CTD-3057O21.1, CTD-2547E10.5, IDI1, USP9YP22, TRBJ2-1, ZFYVE9P2, NUDT11, GPR31, EGR4, DHFRP2, SSTR4, COL2A1, CD83, SKIC8, RP11-368J21.4, NPY, ZNF603P, MC5R, PRSS56,
SCX, MTND3P10, RP11-411B10.8, EIF4A3, HSP90AA1, TRAF4, NPBWR2, VN1R78P, RP11-158M2.6, ELL2P3, CCDC121, CENPVL1, RP11-141O19.1, NEUROG2, AC026954.6, GPR101, CPXM1, RP9P, RP11-377H23.1, DASS-397D15.4, IFT57, ACADM, MTATP6P20, RPS6P8, SPG21,
HMGB1P31, RP4-800M22.1, FCRL2, MRPL40P1, RSL24D1P1, RP11-716A19.3, IGKV2OR2-10, FAM167A, RP11-359P18.7, HMGB3P5, PMAIP1, AL590763.5, AC091633.2, IL12A, SMIM14, RP11-927P21.9, PRRT4, ARL4D, TENT5A, DLX2, JUN, GAGE12B, AK4P3, RP11-697E2.10, TMPOP2,
RP11-466C23.5, PRR18, LRRIQ4, DNAJA1, GU182352.6, RP5-1193P9.2, CITED1, BTN2A3P, KRT18P17, TEX13D, OTP, UBC, RP11-90P16.1, OCSTAMP, VN2R17P, SLBP, HERPUD1, FCRLA, RPL39P36, EIF5, ZNF706, IGLV3-19, IL10, OSER1, TYW2,
FAM197Y9, OR4K3, HSPH1, RP11-257I8.1, PIP5K1P2, ZNF239, ARL5AP4, ZNF436, RSL24D1P8, GSX2, RP13-685P2.8, WDR64, KRT18P37, TLE1P1, PDXP, IFIT1P1, RP11-466G12.2, BNIP3P19, RP11-398A8.2, RP11-368M16.9, SEC61A2, DUSP8, YBX2, RP11-677M14.5, RP11-803B1.3,
RP11-374M1.11, SCAMP5, RP11-421K23.1, PPP1R11P2, HDAC1, SUPT4H1P2, XXBAC-BPG248L24.10, ULBP1, ZNF311, RP11-1112G13.3, RP11-697E2.6, MAJIN, RPS23P5, RPL31P63, ZNF184, FCGR2B, IGHV4-34, MARCKSL1, EIF1P6, RP11-176H8.3, ATOH7, IGLV3-29, LINC03043, RP11-640N20.1, MLLT10P2,
RARRES2P4, ZNF251, LL0XNC01-240C2.1, ADPGK, RP11-91P24.1, CCDC87, PAIP1P1, MATCAP2, KLHL25, RP11-113K21.3, GSDMB, DTX1, OR10AE3P, RP11-121C6.4, STRCP1, CYB561A3, SMARCB1, RP11-382B18.6, SLC7A7, TSACC, NANOGNBP2, TAF7, RP9, POM121L1P, VANGL2,
SLC35D3, HPCAL1, RP1-13D10.5, KRT18P66, DDIT4, LL22NC03-23C6.12, RP5-831C21.1, RPL7P31, ING2, AC105402.3, AC087350.1, TIMM8A, BTK, CDK18, RP11-561C5.7, GAPDHP52, LRIT3, DCLK2, PDCL3P5, FADS3, IGHV8-51-1, HOMER2P1, RP11-62C3.8, DUX4L35, SOX30
